Organism: Homo sapiens
Source: Human Phenotype Ontology gene annotations

Genes with this phenotype in their diseases (18):
- APOB (apolipoprotein B): familial hypobetalipoproteinemia 1 (OMIM:615558, 3/3)
- MST1 (macrophage stimulating 1): Primary sclerosing cholangitis (ORPHA:171, occasional)
- DNAJC21 (DnaJ heat shock protein family (Hsp40) member C21): bone marrow failure syndrome 3 (OMIM:617052, 3/3); Shwachman-Diamond syndrome (ORPHA:811, frequent)
- PKHD1 (PKHD1 ciliary IPT domain containing fibrocystin/polyductin): Autosomal recessive polycystic kidney disease (ORPHA:731, frequent)
- EFL1 (elongation factor like GTPase 1): Shwachman-Diamond syndrome (ORPHA:811, frequent)
- SLC30A10 (solute carrier family 30 member 10): Cirrhosis-dystonia-polycythemia-hypermanganesemia syndrome (ORPHA:309854, occasional)
- TTPA (alpha tocopherol transfer protein): Ataxia with vitamin E deficiency (ORPHA:96, very frequent); familial isolated deficiency of vitamin E (OMIM:277460, 2/2)
- TCF4 (transcription factor 4): Primary sclerosing cholangitis (ORPHA:171, occasional)
- AMACR (alpha-methylacyl-CoA racemase): congenital bile acid synthesis defect 4 (OMIM:214950, 1/1)
- GBA2 (glucosylceramidase beta 2): Autosomal recessive cerebellar ataxia with late-onset spasticity (ORPHA:352641)
- FOCAD (focadhesin): liver disease, severe congenital (OMIM:619991, 1/14)
- SEMA4D (semaphorin 4D): Primary sclerosing cholangitis (ORPHA:171, occasional)
- AKR1D1 (aldo-keto reductase family 1 member D1): Congenital bile acid synthesis defect type 2 (ORPHA:79303, frequent)
- MTTP (microsomal triglyceride transfer protein): Abetalipoproteinemia (ORPHA:14, very frequent)
- SLC51B (SLC51 subunit beta): bile acid malabsorption, primary, 2 (OMIM:619481, 2/2)
- GPR35 (G protein-coupled receptor 35): Primary sclerosing cholangitis (ORPHA:171, occasional)
- SBDS (SBDS ribosome maturation factor): Shwachman-Diamond syndrome (ORPHA:811, frequent)
- DZIP1L (DAZ interacting zinc finger protein 1 like): Autosomal recessive polycystic kidney disease (ORPHA:731, frequent)

Phenotype: Decreased circulating vitamin E concentration
A reduced concentration of vitamin E in the blood circulation. Vitamin E is a lipophilic vitamin that is also known as alpha-tocopherol.
Identifier: HP:0100513
Synonyms: Alpha-tocopherol deficiency; Low levels of vitamin E; Vitamin E deficiency
Parent terms: is a Abnormal circulating vitamin E concentration
